Organism: Mus musculus
Source: Mouse Genome Informatics, Mammalian Phenotype annotations of single-gene genotypes

Genes whose perturbation gives this phenotype (1):
- Tnn (tenascin N): Tnn<tm1b(KOMP)Wtsi>/Tnn<tm1b(KOMP)Wtsi> PMID:33552067

Phenotype: abnormal odontoblast differentiation
anomaly in the process by which a relatively unspecialized cell of neural crest origin acquires the specialized features of an odontoblast, a skeletogenic cell on the outer surface of the dental pulp that secretes dentin matrix, is derived from the odontogenic papilla, and develops from a preodontoblast cell
Identifier: MP:0030456
Parent terms: is a abnormal odontoblast morphology
